# C4-dicarboxylate transport (GO:0015740)

Organism: Drosophila melanogaster
Source: FlyEnrichr library GO Biological Process 2018
Set type: genes annotated to a Gene Ontology biological process

Genes (15):
aralar1, Bmcp, CG16736, CG18418, CG1907, CG7514, Dic1, Dic2, Dic3, Dic4, Eaat1, GC1, GC2, Indy, Indy-2
